Organism: Mus musculus
Source: Alliance of Genome Resources disease annotations
Evidence codes: IEA electronic annotation; TAS traceable author statement

Associated genes (1):
- Fuca1 (fucosidase, alpha-L- 1, tissue): implicated via orthology, IEA based on FUCA1 (Hsa) | implicated, TAS (Fuca1<tm1Tlub>) PMID:27491075

Disease: fucosidosis
An autosomal recessive lysosomal storage disease caused by a deficiency of ALPHA-L-FUCOSIDASE activity resulting in an accumulation of fucose containing SPHINGOLIPIDS; GLYCOPROTEINS, and mucopolysaccharides (GLYCOSAMINOGLYCANS) in lysosomes. The infantile form (type I) features psychomotor deterioration, MUSCLE SPASTICITY, coarse facial features, growth retardation, skeletal abnormalities, visceromegaly, SEIZURES, recurrent infections, and MACROGLOSSIA, with death occurring in the first decade of life. Juvenile fucosidosis (type II) is the more common variant and features a slowly progressive decline in neurologic function and angiokeratoma corporis diffusum. Type II survival may be through the fourth decade of life. (From Menkes, Textbook of Child Neurology, 5th ed, p87; Am J Med Genet 1991 Jan;38(1):111-31)
Identifier: DOID:14500
Synonyms: A-fucosidase deficiency; alpha-fucosidase deficiency; alpha Fucosidase Deficiency Disease; alpha-Fucosidase Deficiency Diseases; alpha-L-Fucosidase Deficiency; alpha L Fucosidase Deficiency Disease
Parent terms: is a carbohydrate metabolic disorder; is a Lysosomal Storage Diseases, Nervous System
